Organism: Homo sapiens
Source: Rat Genome Database disease ontology annotations
Evidence codes: IAGP association of genotype and phenotype

Genes annotated directly (1):
- HADHB (hydroxyacyl-CoA dehydrogenase trifunctional multienzyme complex subunit beta): IAGP from ClinVar; IAGP from OMIM; IAGP from ClinVar PMID:12754706; 6 more

Disease: mitochondrial trifunctional protein deficiency 2
A mitochondrial trifunctional protein deficiency that has material basis in homozygous or compound heterozygous mutation in the HADHB gene the beta subunit of the mitochondrial trifunctional protein, on chromosome 2p23.3.
Identifier: DOID:0060999
Synonyms: MTPD2; trifunctional protein deficiency, type 2
Parent terms: is a mitochondrial trifunctional protein deficiency
